Organism: Homo sapiens
Source: ChEA3 tissue library, all tissues
Content: genes co-expressed with the factor in samples of this tissue

Co-expressed genes (300):
ARHGEF1, ARHGAP45, ANAPC2, FBRS, LRCH4, GRK2, REXO1, NBEAL2, LENG8, CYTH1, SUN2, TYK2, TMEM259, NLRC5, CLASRP, FMNL1, PPP6R1, GRK6, ARHGAP4, SF1, TMC6, EML3, SBNO2, CSNK1G2, DNM2,
GAK, TMC8, DENND4B, TRAPPC14, ZNF646, MLLT6, KDM2A, NDOR1, RARA, TCIRG1, ARHGEF18, DCAF15, AKNA, CSK, CUL9, KMT2B, ABCA7, ZMIZ2, HDAC10, STAT6, TBC1D9B, RASGRP2, PPP1R12C, CIC, SBF1,
TRAPPC10, PACS1, CRTC2, XAB2, MAPK8IP3, MAN2C1, BRD2, MYO9B, ZAP70, TGFB1, RNF166, OGFR, CORO7, CNNM3, RASAL3, TRABD, TTC7A, CCDC88B, CARMIL2, SYMPK, ENGASE, ZNF865, SH3BP1, SEPTIN9, ARAP1,
KLF13, MED15, TEPSIN, SRRM2, UPF1, FAM53B, TMEM63A, PIK3CD, SETD1A, ZNF276, EHBP1L1, ATG2A, USP36, GGA3, PCNX3, DGKZ, SRCAP, GMIP, DHX34, RAPGEF1, RNF44, ARHGAP27, CAPN15, TAF1C, WDR81,
UNC13D, INTS1, TNK2, CAMTA2, CTDSP1, DENND1C, TUBGCP6, SMCR8, ATP2A3, PLCB2, RASA3, ARHGAP30, ACAP1, FAM193B, SNRNP70, RASSF5, PARP10, PRMT2IP, PPM1M, ZNF592, MINK1, RELT, CSNK1D, CCDC88C, AMDHD2,
NR3C2, ANKLE2, AP5Z1, PHRF1, LDLRAP1, ZSWIM8, EFHD2, ATP13A1, CORO1A, ARID5A, FCHSD1, SIPA1, PTK2B, SETD1B, EEIG1, ELL, MED25, MYO1G, DNHD1, SLC12A9, RAB35, STK40, ATXN2L, AP5B1, ADCY7,
DGKD, MOGS, MROH1, RTEL1-TNFRSF6B, HDAC7, KLF2, ABHD17A, TNFRSF14, PRR12, SAP25, PPAN-P2RY11, EVL, ELF4, ZNF316, PGGHG, SLC8B1, ADGRE5, NUP210, IL4R, DBNL, SIN3B, ADAM8, WAS, USF2, BCL9L,
TBC1D10C, PNPLA6, MAFK, GPSM3, JAK3, DUS1L, JADE2, LZTR1, PSD4, CABIN1, CACTIN, POM121, IRF3, CNOT3, MAP3K3, SLC38A10, NOP53, KHNYN, CLCN7, PRKD2, HLA-B, NFKB2, KDM5C, ARRB2, GLI4,
INPPL1, AMPD2, RP11-206L10.2, MGRN1, ATXN7L3, ARHGEF2, NEURL4, HLA-A, TAOK2, PITPNM1, PREX1, RAB43, USP19, MAU2, FGD3, WASH2P, PIEZO1, ACIN1, PKD1P1, CYBC1, CHD3, TATDN2, PHF1, PIK3R5, CARD11,
RIN3, PILRB, LMF2, NPEPL1, TLE3, HCLS1, SHKBP1, SEC16A, PER1, INO80E, MAPKAPK2, R3HDM4, ARRDC1, RHOT2, STXBP2, SGSH, HGS, CICP14, SGSM2, SMG5, ETS1, WDTC1, DGKQ, PPP1R9B, XPO6,
PXN, RPS6KA4, DEF6, SH2B1, ERF, KAT2A, NLRP1, TEP1, MAP3K11, RP11-958N24.1, CC2D1B, ULK1, DOCK2, STAT5B, TFEB, TRIM3, PRRC2A, IKZF1, PRKCD, SMAP2, TNRC18, CTDP1, VASP, NUMA1, DOT1L,
ITGAL, JUNB, MEF2D, AKAP17A, TCF7, MYO1F, DHX37, WIPF1, KDM6B, PTPN6, PARVG, WASH5P, IL10RA, VPS51, ARAF, CCDC9, ARFGAP1, SCAF1, KLF16, ABTB1, RNF40, CMTR1, RPS6KA1, SF3A2, PHF12

Transcription factor: ZNF335 (zinc finger protein 335)
